Organism: Mus musculus (genes given as human orthologs)
Source: Harmonizome dataset Allen Brain Atlas Adult Mouse Brain Tissue Gene Expression Profiles
Set type: tissue
Association: gene-tissue associations by differential expression of gene across tissues
Measurement: gene expression by in situ hybridization

High expression (562):
GHDC GGPS1 OR4K2 MAP3K21 AMN SLCO1B3 THOC1 TUBA1B PRMT7 KLHL25 GTF2H4 NLRP4 TXK ACTL9 NOXRED1 IL5 WFDC1 STAG3 RCN3 UTP11 CTLA4 BLM BPIFB3 DUSP12 OAZ3
GJB3 TBC1D14 GIP BTBD6 ZDHHC12 LRFN3 TBC1D22A IRF2 IFT57 TNNT1 C18ORF21 SIN3A SPATS1 TEDDM1 REEP2 TSPO2 CD93 NSMCE2 GBP6 CLEC14A BRI3BP ZBTB6 ASPRV1 SFMBT2 C4orf51
PHEX BARX1 ZNF35 GAL3ST4 PRKD2 PLEC PREPL ADGRF5 SLC22A25 CDK1 MICAL2 IL18R1 NCK1 GATA3 DEPDC1B C1orf185 PPP2R5D ADAMTS15 LBR CAVIN4 PTGER3 TRMT10B RGR OTOP3 CIMIP4
OR52I2 LARP7 MYO15A HSF2BP TDRD5 IL20RB SLC22A2 ARL5C TRPA1 GANC EIF4A2 ATAD5 UGT1A1 SUGT1 EDARADD VWCE CBX1 ZNF804A RAD9B HAUS6 NCAPG APBB1IP TMEM82 RNF19A C3AR1
PALM2AKAP2 TNFSF18 ECM1 SRGAP1 CBY1 PGM5 SNUPN WDR38 RHBDL2 POU4F3 VAMP7 RPAIN F13B RPGR HAS2 SACK1F GPHA2 CENATAC YBEY CTRC GPR12 CHDH DIO2 CAMSAP1 SMCR8
PLCB4 RBM6 PPP1R27 RSRC1 PCDHA2 SPTLC2 TPX2 C9orf152 RNASE10 ZNF22 RBM46 CENPP LIPI RAB38 LAMA1 AGFG1 NCF2 WDR41 TMC5 SYCP1 SPATA4 RNF138 NUP85 TCF7L1 OSER1
IL38 DNAI1 UBE2I SLC35E4 IFIT2 RRP9 VWDE FBXL21P MEPE EHF TUBB2A GOLPH3 MEX3D LCP2 CLEC4M PRRT4 ATG4A LILRA5 GALR3 PEX2 RAB37 NELL1 TNF TMEM132C NCBP3
ATM MRI1 ACKR3 GJC1 SORCS2 TTC21B PRDM6 RAD54L2 ASPG CTSF IL9R KLC3 BNIPL UGT2A1 RRAD PPP2R5B KHDC4 VANGL1 ACTL7A GALK2 GRXCR1 TRMT44 SCYL3 CST8 GFOD2
SDHAF2 WNT5B SURF6 GRK6 NUP37 UNKL PPARD SLC71A2 SLC23A2 SLC25A45 ERCC6L2 IRAG1 C3orf38 VASH2 CACNB2 PHAF1 MFAP5 AFAP1 GIGYF2 TLX3 MSANTD4 MB21D2 ATP7A TCF7L2 BRAT1
GAPDH FPR2 DMRT1 MRPS28 GPR4 C2CD3 ANKRD26 TDRD1 TAFA4 COPS7B CLPX INPP4B NME4 ANGPTL2 TMEM170A KIZ COL24A1 CHRNE SEMA5B STOML3 SYTL3 ATXN2 ADARB2 SLC12A8 PTPN3
ARV1 KPLCE RGS16 CLPTM1L SCAND1 TIPRL SLC29A1 ADARB1 SCUBE2 SEPTIN14 NOB1 SLAMF6 ACSF3 MEF2A RGS7 PMS1 NFYC RNF111 DDX4 MS4A8 STPG4 KIRREL1 TIGD5 ZNF416 SEPTIN5
SAMD5 PKDREJ ADAMTS14 REEP4 CTPS1 C6orf120 KCNC2 POR PTGER4 VPS18 CHFR GDPD5 C9orf43 ITIH4 NADK2 DCTN1 CUTC FCGBP TYK2 GK RMP64 SYT9 PIAS4 RGS8 CFAP53
HDAC10 PLEKHG4 THAP7 LYZL1 LSAMP PEMT REV1 HAO1 FLI1 TFF1 HES3 MISP KNTC1 EML3 TSHB DCAF11 TGFBR1 ELMOD3 CCDC60 KRT27 CXorf65 C21orf91 KRT79 ATP12A WNT3A
KRT15 GMNN PQBP1 CACNA1G SLC35E2B IL1RAP FCER1A CDC37 SHISA9 ADAMTS19 ERCC8 PABPC4L TSPOAP1 GNRH1 LIMA1 CCDC159 BICDL2 GNAT1 NUSAP1 CHRNA1 XYLT2 IL7R LIPM TOR1B GDAP2
GNG5 INTS4 TPRG1L FGD6 CBLN2 NRAP MGME1 SAMD4A HOXB4 HSPH1 BCL7C CCNO PDCD2L LCN8 HEPHL1 MRGPRF GINS4 SPN NLRP2 ZNF692 CHRNB2 OR6S1 SYNJ2 ARRDC5 AK1
ZMAT4 CTR9 SELENBP1 MRPS11 PTPN4 NSUN5 LPO CTNND1 NSD2 USP36 PCSK4 MLLT10 WRAP73 BMERB1 PIGM SH3D19 PRKCD EIF3L NUP210L MRPL49 PTHLH TSGA13 SIPA1L3 ENAM RPL21
SRFBP1 TTC8 CLIC6 ZNF580 GGT7 RCSD1 FEZ2 ABHD12B NTNG1 SEPTIN10 BPIFA1 RAP1GAP CRYGB IRAG2 CHST11 ZFAND1 LEMD2 NPAS4 ADAM11 OPN3 HERPUD1 IRF6 FERMT1 DNAJC28 SOCS4
TBCK OSMR TRIM59 LGALS4 TTC23L SYDE1 MARVELD2 KRT16 SEMA3F FMO2 PLB1 CCDC136 RASA4 GZF1 SLC25A53 DESI1 AMOTL1 MYH4 PLXNB3 PKP2 CCN5 ACSL4 IL10 SUFU SYP
ZCCHC7 EML1 RHOB BIRC7 OPN1SW PDP1 GDF11 SERGEF FAM20C GABRA4 RNASE12 DEPDC5 APC SHC1 RSL24D1 POLE GABRD LRTM2 MYNN RAB3D EVA1C ZFAT RBM48 SGPP1 RIMOC1
SLC9A1 CLEC11A UXT HEPACAM FOXR2 CLMN KRT8 ZNF292 TSPAN14 FGD5 SLC38A11 NSMF ATP11C CCDC22 RC3H1 TMEM61 AKAP14 VEGFA TMEM131 C11orf97 RTTN AAMDC PLEKHG1 FGF12 SEMA5A
UNC80 DPH1 ZBTB12 NEK1 LRRC19 LRIG3 OR2C1 HEPH NFE2L3 CCDC102A PHF12 ELF2 ATP2C1 CACNA1C ERO1B DUOX1 RLN3 DSG4 IL17A TOB2 PKD2 ICOS ODAM LY6G5B TEX56P
GK5 ARHGEF2 PCDHGB3 ENTREP1 FGF20 SYPL2 S100A3 CATSPERZ BCAS1 RNASE9 CCDC12 CHGB SOCS6 SORBS1 GJA5 IFRD2 GPR141 ZSWIM1 FEN1 MEIOB CDYL SERPINE1 SERPINB2 INA AP4B1
NOP2 COL19A1 BCL2L15 CTNNAL1 BOK FAM110C ARSI IL13 CAPG TTLL7 MYO5A CALCB

Low expression (492):
DRC11, PGR, PIGF, CEACAM19, LRRC73, DNAH6, ALPK2, SCGB3A2, TBX21, BCLAF3, SERPINA5, PILRB, NPR3, ERN1, CTDP1, FAM8A1, CRYBG2, ATG7, ZFC3H1, HSD17B14, SYNC, TMEM255B, ATL2, SP8, OR1D2,
ZNF799, JAM2, ZNF408, MIER2, VEPH1, VRTN, HSF2, STX12, ALPG, FSCN3, AKR1B1, PSMB4, ADRA1A, SLC67A2, APEX2, MRGPRX3, PPIH, METTL18, ABT1, GIMAP4, FSD2, RAB29, CDC73, THUMPD2, CCDC122,
TSN, MARS2, METTL4, STARD3NL, KRT73, GREM1, PIK3C2A, GLOD5, AGMO, PROK2, NAGK, TMEM231, DIPK2A, XKR9, HPCAL1, PANX1, TAS2R38, KATNBL1, LIPH, ZCCHC3, KLF11, NUBP2, STARD7, B3GAT3, PAK6,
LRRC36, KCTD20, ZNF879, RHBDL3, CD84, CCDC178, DIO1, GRK4, FANCD2OS, ASB14, C20orf96, ITPKC, COX4I2, RPL35, PSMD8, BTG3, BTK, PRND, DUSP4, MYL1, PTGER1, PSMB6, TMED3, VHL, STAG2,
GEMIN5, HOXB1, DMRTA1, C1orf115, DRAM1, CELA2A, RNF41, PTS, ZNF652, RCOR2, MAGEB5, PXYLP1, BYSL, ARL14, HOXB6, LEP, SLC35F6, EXOC5, FCHO2, NPB, PDE6H, CIDEB, QTGAL, FAM162B, RPS27A,
KRT75, BRCC3, OR4D6, HSPG2, DEPDC7, EMILIN3, RPL3L, BMP3, TIGD3, HYKK, UAP1L1, PTGR1, HACL1, MAP3K19, CIMAP1C, DAO, SURF4, SLC46A1, GFUS, C12orf60, HOXD13, TMEM207, SLC16A10, ALDH16A1, MBD3,
AP1AR, GULP1, CROCC, SUSD4, SLC2A10, LATS1, PDE6B, TMEM266, OTUD4, UBL5, B3GNT7, LDLRAD4, COL6A6, FST, SPATA7, PMEPA1, EML5, TRMT11, TICRR, C2orf81, ELF3, ZDHHC19, GDF1, METTL23, HCK,
XKR5, RB1CC1, CYP2U1, ALKBH4, CFI, ODAD3, RNF19B, BIRC5, RASA2, GPRC6A, ANKRD60, AKR1D1, RASEF, IGLON5, KRT28, SLC25A36, FOLR1, OR51I2, OR52L1, OR4N5, ATP7B, RBPMS2, H2AC15, RIDA, C1orf21,
FAM107A, TSPAN15, DHRS9, MSI1, GALNT2, SLC38A7, ADH1C, OR10A2, LOC100506944, EBNA1BP2, ADAMTSL2, PAK1IP1, KRT1, TRIM24, WDR12, GREB1L, SLC24A4, BOC, KDM5D, CETN3, DUSP2, SFTPA1, BLZF1, RABL3, MRPS23,
BOLA1, CD3G, SRL, LRRC8D, ABHD14A, EID2B, ZNF174, LSM10, LSM3, NDUFAF2, ALDH1B1, UBQLNL, EDEM1, C4orf46, FCN1, CKAP2L, LAMC2, OR7A17, ADAMTS6, PLEKHF2, BEAN1, KRTCAP2, MAOB, GPR156, DIP2C,
RAB20, ROCK1, MOB3A, CCNB2, SLC35D1, MAP9, NHEJ1, DPP3, NDUFAF7, GUCY1B1, RFC1, TM7SF2, FUT4, CYB561D2, ASF1B, TNIP3, RAB39B, ASB2, RPP25L, RUBCNL, LIG4, RTN4IP1, GORASP2, CYP24A1, LRRC43,
GPX1, CUL4B, MRPL24, CAMKK2, GATAD2B, KPNA7, SCMH1, ZBTB40, HOXA2, SOX6, ADRA2C, SLC61A1, TTC24, ARL6, ING3, CDC42BPG, TLX2, PCK1, EBPL, METAP1, MYCBP, AURKAIP1, PUDP, SSBP3, EFHC2,
UBE2U, SRSF9, PARD3B, CYYR1, FILIP1, DARS2, TMIGD1, VCPKMT, KLHL32, MYOF, RALB, ACADM, CYP2C18, ABHD2, RGSL1, HACD1, LIN7C, TNPO1, TMEM68, GAB2, MOSPD2, ADGRG3, CEP55, PLBD2, POLL,
CHMP2B, PSMD12, SUSD3, R3HDM4, PRKCA, DAND5, IFIT1, NSUN6, FAM169A, UBALD1, ZW10, TNFRSF10A, AMBP, C16orf54, CATSPER3, GALNT7, DENND3, OAS2, TIMM13, ODAD1, FMNL3, ARHGAP15, AVPR1A, SHLD1, CHMP3,
CFAP100, ARMCX5, OSGIN2, SNRNP35, CCDC83, WBP2NL, TRIM27, IBA57, RRM2, DENND2C, DNAAF6, TCP11L1, TADA2B, P2RX2, ZNF260, CYTH3, SLC30A10, EPHX1, SLAMF9, VANGL2, CCDC185, RNASEH1, PSMF1, TRARG1, MIA,
CEP89, DUSP9, DCUN1D5, RIPK2, ACTL7B, TSLIG3B, CASC3, AVL9, CCDC97, POLR1D, ANKS3, HSPA2, PCNP, SYN3, NUP93, DNAJA4, RIPK3, MED18, LPCAT2, FHAD1, GRPEL2, FER, ASTE1, SPEF2, H1-3,
HDHD3, UTP14A, B3GALT1, COG4, OTULINL, CCDC73, MGAT2, LEO1, WDPCP, EIF4ENIF1, HTATIP2, OFD1, SLC12A6, C1orf198, COX6A1, CRBN, RNF144A, STX3, SNN, FAM76A, ZNF787, GNG10, C1GALT1, KBTBD12, FCF1,
NODAL, PRPF18, ELOVL2, ACE, HSPA14, OR1Q1, CDKAL1, DNASE1L1, GPR180, LRRC58, UBA7, CCDC38, GLG1, CTBS, SYCN, TRPM5, BSDC1, ME2, SH3BGRL, PSKH1, RNF186, UGGT2, GOLGA5, SH3TC1, XPC,
EPB41L5, REV3L, RAD18, TAAR5, MED9, LMLN, CYP11A1, FEZF1, ADORA3, SSH2, MPHOSPH10, PDIA4, ONECUT2, XTBD1, FAM184A, PCDHGA2, TAS2R16, PRR5, ALKBH3, ATOH8, SEC16A, CCDC80, INCENP, TMEM42, MAP4K5,
TMPRSS7, HS3ST2, CLPS, PDAP1, NANOS2, CNN1, SRD5A3, UBE2D3, CDC42BPB, MORN1, TYW3, HOXB13, RPAP1, TBC1D24, TMC3, GPR6, A4GALT

Gene set: Medial geniculate complex, medial part
